Compound: thiotepa
Species: Homo sapiens
Database: DSigDB
Evidence: approved drug, ChEMBL activity

Targets (4):
- HPGD (15-hydroxyprostaglandin dehydrogenase): Potency 10000.0 nM
- VDR (vitamin D receptor): Potency 89125.1 nM
- GMNN (geminin DNA replication inhibitor): Potency 2059.6 nM
- EHMT2 (euchromatic histone lysine methyltransferase 2): Potency 7943.3 nM
